Organism: Mus musculus
Source: miEAA, miRTarBase mature

microRNAs (1):
mmu-miR-19b-3p

microRNA set: Zcchc2
